Localized Cutaneous Leishmaniasis
Homo sapiens, Harmonizome dataset DisGeNET Gene-Disease Associations

Link: https://www.disgenet.org/browser/0/1/0/C4543948
Set type: disease
Association: gene-disease associations curated from genetic association studies
Measurement: genetic association by data aggregation from genome-wide association and other genetic association studies

Genes (18):
AIM2, ABCB6, IL13, CCL5, CCL2, PRDX2, CD40, ODC1, ANXA1, IFNG, CXCL8, SLC11A1, TNF, IL2, IL10, NLRP3, IL6, NLRP1
